# Keloid scar

Organism: Homo sapiens
Source: Enrichr library PheWeb 2019
Set type: genes mapped to variants associated with a trait
Resource: http://pheweb.sph.umich.edu/

Genes (14):
- AC008394.1
- CCNH (cyclin H)
- CXCL12 (C-X-C motif chemokine ligand 12)
- DLC1 (DLC1 Rho GTPase activating protein)
- MCHR2 (melanin concentrating hormone receptor 2)
- MCTP2 (multiple C2 and transmembrane domain containing 2)
- RAPGEF1 (Rap guanine nucleotide exchange factor 1)
- RP11-215A19.2
- RRP15 (ribosomal RNA processing 15 homolog)
- SEMA3F (semaphorin 3F)
- ZNF32 (zinc finger protein 32)
- ZNF366 (zinc finger protein 366)
- ZSCAN5A (zinc finger and SCAN domain containing 5A)
- ZSCAN5DP (zinc finger and SCAN domain containing 5D pseudogene)
